myoclonic dystonia 11
Rattus norvegicus, Alliance of Genome Resources disease annotations

A myoclonic dystonia that is characterized by myoclonic jerks affecting mostly proximal muscles, and has material basis in autosomal dominant inheritance of heterozygous mutation in the epsilon-sarcoglycan gene (SGCE) on chromosome 7q21.

Identifier: DOID:0090034
Synonyms: dystonia 11; DYT11; SGCE-related condition; SGCE-RELATED DISORDERS
Parent terms: is a autosomal dominant disease; is a myoclonic dystonia
Evidence codes: IEA electronic annotation

Associated genes (1):
- Sgce (sarcoglycan, epsilon): implicated via orthology, IEA based on SGCE (Hsa), Sgce (Mmu)
